# positive regulation of synaptic vesicle priming (GO:0010808)

Organism: Homo sapiens
Source: miEAA, GO Annotations indirect mature

microRNAs (4):
- hsa-let-7b-5p
- hsa-miR-92a-3p
- hsa-miR-221-3p
- hsa-miR-375-3p
